Compound: MITOGEN-ACTIVATED PROTEIN KINASE KINASE INHIBITOR
Species: Homo sapiens
Database: DGIdb

Targets (6):
- BRAF (B-Raf proto-oncogene, serine/threonine kinase): CIViC
- EGFR (epidermal growth factor receptor): CIViC
- KRAS (KRas proto-oncogene, GTPase): CGI
- MET (MET proto-oncogene, receptor tyrosine kinase): CIViC
- NRAS (NRAS proto-oncogene, GTPase): CGI
- STK11 (serine/threonine kinase 11): CGI
